GO term: ketone catabolic process
Species: Rattus norvegicus
Database: Gene Ontology annotations
Description: The chemical reactions and pathways resulting in the breakdown of ketones, a class of organic compounds that contain the carbonyl group, CO, and in which the carbonyl group is bonded only to carbon atoms. The general formula for a ketone is RCOR, where R and R are alkyl or aryl groups.
Identifier: GO:0042182
Synonyms: ketone breakdown; ketone catabolism; ketone degradation
Parent terms: is a ketone metabolic process; is a small molecule catabolic process
Child terms with annotated genes: progesterone catabolic process (1); menaquinone catabolic process (1); vitamin K catabolic process (6); methylglyoxal catabolic process (6); brexanolone catabolic process (1); quinone catabolic process (1)
Aspect: biological process
Evidence codes: ISO sequence orthology

Genes annotated directly (2):
- Bdh1 (3-hydroxybutyrate dehydrogenase 1): involved in, ISO
- Oxct1 (3-oxoacid CoA transferase 1): acts upstream of or within, ISO

Further genes annotated to more specific terms (15):
Akr1c3 Cbr1 Cbr1l1 Cbr1l2 Cbr1l3 Cbr3 Cyp4f40 ENSRNOG00000069013 Gatd1 Hagh Haghl Hsd17b6 Nqo2 Park7 Pnkd
